GO term: regulation of chorionic trophoblast cell proliferation
Species: Sus scrofa
Database: Gene Ontology annotations
Description: Any process that modulates the frequency, rate or extent of chorionic trophoblast cell proliferation.
Identifier: GO:1901382
Parent terms: is a regulation of cell population proliferation
Regulates: regulates chorionic trophoblast cell proliferation
Child terms with annotated genes: negative regulation of chorionic trophoblast cell proliferation (2)
Aspect: biological process
Evidence codes: IEA electronic annotation

Genes annotated directly (1):
- BOK (BCL2 family apoptosis regulator BOK): involved in, IEA

Further genes annotated to more specific terms (2):
- ACVR1C (activin A receptor type 1C)
- NODAL (nodal growth differentiation factor)
